Organism: Homo sapiens
Source: miEAA, NPInter precursor

microRNAs (2):
- hsa-mir-181c
- hsa-mir-181d

microRNA set: NONHSAG001662
